Organism: Homo sapiens
Source: miEAA, miRTarBase mature

microRNAs (1):
- hsa-miR-124-3p

microRNA set: TAF1A
